Organism: Mus musculus
Source: RegNetwork

Targets (42):
Angptl1 Armcx3 Atp2a2 Bbx Bivm Cacna1g Ccn2 Chmp2b Ciao2a Csnk1g1 Cttnbp2 Cxxc5 Dnm1l Eif5a2 Epb41l3 Glb1l3 Grik4 Jarid2 Kmt5a Lhx5 Mapre1 Marchf6 Mtmr4 Nf2 Nono
Parl Pigf Plekhh3 Rsbn1 Sir2l1 Stk39 Tgif1 Tial1 Traf3 Trim9 Ttc14 Unc79 Vim Vps37a Zfhx4 Zfp281 Zfx

Regulator: mmu-miR-708-3p
